microRNA set: Rsph1
Species: Mus musculus
Database: miEAA, miRTarBase mature

microRNAs (1):
- mmu-miR-124-3p
